# selenocysteine incorporation (GO:0001514)

Organism: Drosophila melanogaster
Source: FlyEnrichr library GO Biological Process GeneRIF Predicted zscore
Set type: genes predicted for the term from their co-expression with genes already linked to it

Genes (44):
Rpn10, mEFTu1, Ote, sds22, asrij, Rae1, mora, IntS14, Syb, Rab11, Rpt2, U2af50, MAPk-Ak2, Txl, PCNA, Jra, Nup44A, beta-PheRS, Yif1, boca, AlaRS, Snap29, eIF3e, mbf1, Arp3,
sqh, Rpn3, trsn, brn, Sec6, Cpsf73, DCTN2-p50, mst, Manf, EndoGI, Mesh1, mRpL12, cpa, Pngl, CSN6, cpb, Septin2, mtSSB, tsr
